Disease: laryngostenosis
Species: Homo sapiens
Database: Rat Genome Database disease ontology annotations
Description: Developmental or acquired stricture or narrowing of the LARYNX. Symptoms of respiratory difficulty depend on the degree of laryngeal narrowing.
Identifier: DOID:11527
Synonyms: acquired laryngeal stenoses; Acquired Laryngeal Stenosis; Acquired Subglottic Stenoses; Acquired Subglottic Stenosis; Congenital Subglottic Stenoses; Congenital Subglottic Stenosis
Parent terms: is a laryngeal disease; is a Respiratory System Abnormalities
Evidence codes: IAGP association of genotype and phenotype

Genes annotated directly (1):
- DYNC2H1 (dynein cytoplasmic 2 heavy chain 1): IAGP from ClinVar PMID:19442771
